Organism: Homo sapiens
Source: miEAA, miRTarBase mature

microRNAs (4):
hsa-miR-124-3p, hsa-miR-132-3p, hsa-miR-24-3p, hsa-miR-335-5p

microRNA set: CMTM3
